# split hand-foot malformation 4

Organism: Mus musculus
Source: Alliance of Genome Resources disease annotations
Evidence codes: IEA electronic annotation

A split-hand/foot malformation that has material basis in heterozygous mutation in the TP63 gene on chromosome 3q28.

Associated genes (1):
- Trp63 (transformation related protein 63): implicated via orthology, IEA based on TP63 (Hsa)

Identifier: DOID:0090023
Synonyms: SHFM4
Parent terms: is a autosomal dominant disease; is a split hand-foot malformation
